BL3571 (PPP6C)
Homo sapiens, Harmonizome dataset NURSA Protein Complexes

Set type: protein complex
Association: protein-protein complex associations by identification of protein in complex recovered using IP-MS
Measurement: protein complex by immuno-precipitation followed by mass spectrometry

Genes (83):
TUBB, IGBP1, TUBA4A, HSPA2, CCT8, ANKRD52, TUBB4B, PPP1R12C, GTPBP2, SRSF7, HSP90AB1, ACTB, GCC2, HSPA1L, DPYSL2, ACTBL2, PCBP1, ELMO2, RUVBL1, EEF1A2, HSPB1, TPR, HSPA1B, GCN1, SQSTM1,
PPP6C, ACTG2, UBA1, FASN, PHGDH, TF, H2AC7, TUBB2A, MAP4K4, TUFM, EEF1A1, PPP6R2, RALGDS, PPP6R3, VIM, ACTG1, CALML5, TUBA3E, SAMD9, DPYSL3, TRPM8, DNAH5, TKT, HSPA5, TBC1D5,
HSP90AA1, HSPA1A, USP54, CCDC25, PRKAR2A, ANKRD28, USP8, TUBA1C, PCBP2, UNC13A, FLNB, GATAD2B, CAD, CRMP1, HSPA6, DDX5, DCD, TUBB6, PPP1R12A, TOP2A, DLAT, PPP6R1, RUVBL2, EEF1G, PCDH15,
PRDX1, RBBP7, NSUN4, SHROOM3, HRNR, DOCK4, DDB1, HSPA8
